microRNA set: AADN04000668.1
Species: Gallus gallus
Database: miEAA, miRBase Chromosomes precursor

microRNAs (1):
- gga-mir-7471
